Organism: Homo sapiens
Source: Harmonizome dataset GeneSigDB Published Gene Signatures
Set type: PubMedID
Association: gene-PubMedID associations by PubMedID of publication reporting gene signature
Measurement: association by data aggregation

Genes (135):
- XPA (XPA, DNA damage recognition and repair factor)
- SFTPA1 (surfactant protein A1)
- GFRA2 (GDNF family receptor alpha 2)
- PRICKLE1 (prickle planar cell polarity protein 1)
- CLK1 (CDC like kinase 1)
- CYS1 (cystin 1)
- TBXT (T-box transcription factor T)
- XPNPEP2 (X-prolyl aminopeptidase 2)
- APBB2 (amyloid beta precursor protein binding family B member 2)
- ERCC6L2 (ERCC excision repair 6 like 2)
- PIM2 (Pim-2 proto-oncogene, serine/threonine kinase)
- STAC (SH3 and cysteine rich domain)
- EPHA1 (EPH receptor A1)
- HAS2 (hyaluronan synthase 2)
- AP3M2 (adaptor related protein complex 3 subunit mu 2)
- HSD17B2 (hydroxysteroid 17-beta dehydrogenase 2)
- LTB (lymphotoxin beta)
- MTCP1 (mature T cell proliferation 1)
- TRPC4 (transient receptor potential cation channel subfamily C member 4)
- HLA-A (major histocompatibility complex, class I, A)
- DUSP15 (dual specificity phosphatase 15)
- NR1H3 (nuclear receptor subfamily 1 group H member 3)
- HOXA1 (homeobox A1)
- NR5A1 (nuclear receptor subfamily 5 group A member 1)
- IZUMO1R (IZUMO1 receptor, JUNO)
- KRT6A (keratin 6A)
- BCL11A (BCL11 transcription factor A)
- HGFAC (HGF activator)
- SYT10 (synaptotagmin 10)
- BSN (bassoon presynaptic cytomatrix protein)
- PLPP7 (phospholipid phosphatase 7 (inactive))
- MPP2 (MAGUK p55 scaffold protein 2)
- SDC1 (syndecan 1)
- OSBPL5 (oxysterol binding protein like 5)
- CAVIN2 (caveolae associated protein 2)
- CFAP97 (cilia and flagella associated protein 97)
- MUC20 (mucin 20, cell surface associated)
- STK32B (serine/threonine kinase 32B)
- AQP9 (aquaporin 9)
- APLN (apelin)
- ARHGAP9 (Rho GTPase activating protein 9)
- DRC8 (dynein regulatory complex subunit 8)
- PAPSS2 (3'-phosphoadenosine 5'-phosphosulfate synthase 2)
- ABHD8 (abhydrolase domain containing 8)
- BTBD17 (BTB domain containing 17)
- PSMB8 (proteasome 20S subunit beta 8)
- EMID1 (EMI domain containing 1)
- CYP21A2 (cytochrome P450 family 21 subfamily A member 2)
- SCG2 (secretogranin II)
- MC2R (melanocortin 2 receptor)
- IL11 (interleukin 11)
- CIB2 (calcium and integrin binding family member 2)
- AZI2 (5-azacytidine induced 2)
- MAGIX (MAGI family member, X-linked)
- IFNA4 (interferon alpha 4)
- CHRNA4 (cholinergic receptor nicotinic alpha 4 subunit)
- PFKFB3 (6-phosphofructo-2-kinase/fructose-2,6-biphosphatase 3)
- EFNB2 (ephrin B2)
- QTRT2 (queuine tRNA-ribosyltransferase accessory subunit 2)
- PLCB1 (phospholipase C beta 1)
- HDGFL3 (HDGF like 3)
- CXCL11 (C-X-C motif chemokine ligand 11)
- CHAC1 (ChaC glutathione specific gamma-glutamylcyclotransferase 1)
- AIPL1 (AIP like 1 HSP90 co-chaperone)
- LORICRIN (loricrin cornified envelope precursor protein)
- CHST15 (carbohydrate sulfotransferase 15)
- TNFRSF11B (TNF receptor superfamily member 11b)
- CRISPLD1 (cysteine rich secretory protein LCCL domain containing 1)
- HOXA4 (homeobox A4)
- PRLR (prolactin receptor)
- SP5 (Sp5 transcription factor)
- OLIG3 (oligodendrocyte transcription factor 3)
- WNT8A (Wnt family member 8A)
- NPVF (neuropeptide VF precursor)
- SLC16A2 (solute carrier family 16 member 2)
- ST8SIA3 (ST8 alpha-N-acetyl-neuraminide alpha-2,8-sialyltransferase 3)
- EGLN3 (egl-9 family hypoxia inducible factor 3)
- PITX2 (paired like homeodomain 2)
- SH2D3C (SH2 domain containing 3C)
- CABLES1 (Cdk5 and Abl enzyme substrate 1)
- FGF8 (fibroblast growth factor 8)
- HPS1 (HPS1 biogenesis of lysosomal organelles complex 3 subunit 1)
- SLC39A8 (solute carrier family 39 member 8)
- C1QB (complement C1q B chain)
- ZNF318 (zinc finger protein 318)
- FAM234B (family with sequence similarity 234 member B)
- SPAG4 (sperm associated antigen 4)
- EVC (EvC ciliary complex subunit 1)
- LHB (luteinizing hormone subunit beta)
- KLK8 (kallikrein related peptidase 8)
- NGB (neuroglobin)
- CAV3 (caveolin 3)
- KIF1A (kinesin family member 1A)
- ADAMTSL5 (ADAMTS like 5)
- NES (nestin)
- PRDM9 (PR/SET domain 9)
- PITPNB (phosphatidylinositol transfer protein beta)
- CAP2 (cyclase associated actin cytoskeleton regulatory protein 2)
- PBX1 (PBX homeobox 1)
- PAQR4 (progestin and adipoQ receptor family member 4)
- ENPP2 (ectonucleotide pyrophosphatase/phosphodiesterase 2)
- FXYD1 (FXYD domain containing ion transport regulator 1)
- PIGN (phosphatidylinositol glycan anchor biosynthesis class N)
- CPD (carboxypeptidase D)
- SST (somatostatin)
- EIF4EBP2 (eukaryotic translation initiation factor 4E binding protein 2)
- UCN2 (urocortin 2)
- ACTC1 (actin alpha cardiac muscle 1)
- IGF2BP3 (insulin like growth factor 2 mRNA binding protein 3)
- SGIP1 (SH3GL interacting endocytic adaptor 1)
- ITGB3BP (integrin subunit beta 3 binding protein)
- INHBA (inhibin subunit beta A)
- TMEM163 (transmembrane protein 163)
- HBE1 (hemoglobin subunit epsilon 1)
- POU3F1 (POU class 3 homeobox 1)
- KCNJ6 (potassium inwardly rectifying channel subfamily J member 6)
- SLC24A3 (solute carrier family 24 member 3)
- CELSR2 (cadherin EGF LAG seven-pass G-type receptor 2)
- MYCBPAP (MYCBP associated protein)
- TAP2 (transporter 2, ATP binding cassette subfamily B member)
- CDK20 (cyclin dependent kinase 20)
- HOXC6 (homeobox C6)
- TNFSF11 (TNF superfamily member 11)
- HRG (histidine rich glycoprotein)
- LHCGR (luteinizing hormone/choriogonadotropin receptor)
- RBMX (RNA binding motif protein X-linked)
- LIN7B (lin-7 cell polarity scaffold B)
- KRTAP3-1 (keratin associated protein 3-1)
- GPD1 (glycerol-3-phosphate dehydrogenase 1)
- MEIS2 (Meis homeobox 2)
- ZNF207 (zinc finger protein 207)
- CD8A (CD8 subunit alpha)
- PSEN2 (presenilin 2)
- EOMES (eomesodermin)
- DYNLT2 (dynein light chain Tctex-type 2)

Gene set: 20140255-TableS1
Study: PMID:20140255
Link: http://genesigdb.org/genesigdb/signaturedetail.jsp?signatureId=20140255-TableS1
